# SRPK1 (SRSF protein kinase 1)

Organism: Homo sapiens
Source: KEA3, PhosD.All library
Content: substrates predicted by PhosD

Predicted substrates (272):
LCK, SGK1, MLXIPL, SH3KBP1, NOVA1, CDK16, GRK2, FLT1, HNRNPC, RNF185, IGSF8, TRAF6, LRRK1, EHMT2, SIK1, LYN, PPP1R13L, ITK, TRAF5, SRSF8, VAV1, PHB1, ABL1, CD8A, PCBP2,
MELK, MYC, CHD3, KRR1, PASK, ARRB2, TRIM65, MDM4, AKAP13, CDK12, TJP2, MAPK12, PRKACG, POU2F1, ERBB2, GSK3B, STK16, BRAF, TRIM55, USP39, TP73, HNRNPD, ZRANB2, ZMYND11, RNF2,
SUZ12, CDK9, IGF1R, SCAF11, ZFPM2, CSK, SRSF7, QKI, DYRK1A, RBM4, ANKRD28, MTA2, SETD3, TRIP10, SF3A2, BCL11B, PCBP1, NCK2, TRIM46, MAPK10, RBM8A, SH3GLB1, SNRPA, ALYREF, PTBP1,
ATM, SRSF9, TFE3, CAMKK2, HCK, FN1, CDKN2A, AKAP17A, NXF1, ZBTB1, PABPC1, CHD4, TCF3, ZNF444, RCHY1, ABI1, IFNAR1, MYOD1, KCNJ12, MYLK2, PRMT2, BARD1, POU5F1, PDPK1, PDGFRA,
SF1, SRSF6, U2AF2, BCL11A, MXD4, FYN, PRKCD, ZRSR2, TP53, HAND1, RALY, HNRNPL, RPS6KB2, SPATS2, PAK4, CHEK1, ROCK2, SRSF3, CHUK, U2AF1, RBMX, KHDRBS2, ICAM1, ARHGAP26, ZDHHC17,
SRSF4, CIRBP, AURKC, CACNB2, RBM41, MKRN3, HIF1A, NSD2, SNRNP70, ARHGAP12, HNRNPH1, BRCA1, SIX3, NELFE, MTA1, MNAT1, STK26, MXD1, MKNK2, AURKA, RBMY1F, SRSF11, MAPK9, CDKL3, CAMK2D,
STK11, MAP3K2, ASB2, EPHA3, LIMK1, GRK5, ATR, SRSF12, MATR3, NFKB1, CACNB1, HNRNPK, VCAM1, AURKB, RBM42, EZH2, RUNX3, KHDRBS1, SRPK2, MNT, TRAF2, SRSF2, CSNK1A1, TFEB, RBM23,
CDK2, MLX, AKAP1, COP1, RELA, ATF2, SORBS3, EEF2K, MAPK7, CSNK1G2, FLOT1, CHD7, TARDBP, PHOX2A, CDK6, FOXP1, ARRB1, HLCS, DYRK1B, RBM7, RBMS2, ITSN2, CHEK2, SRSF1, TGIF1,
SRC, HAND2, LRSAM1, ZNF827, MAPKAPK5, CDK1, SNRK, EWSR1, ASB14, MAPK8, SRSF10, NXPE4, WT1, SP1, RNPS1, RBM10, HIC1, SAFB, IKBKE, MLXIP, ELAVL1, NOXA1, CLK1, FLRT3, HNRNPA1,
CDC5L, CBLB, DNMT1, MAP2K5, CDK7, ACIN1, CLK4, KHDRBS3, GSK3A, PRMT3, MAP3K3, SRPK1, GRB2, GATA4, ZNF514, EPAS1, PRP4K, SAFB2, KDM1A, PML, HNRNPA0, RBFOX2, PTK2, GRAP2, SRSF5,
UHRF1, SREK1, RIPK2, SYNCRIP, ASB17, PRKACB, AKT1, KLF1, ZEB2, DCUN1D1, MAPK14, PRKAA1, TP63, SRPK3, ZKSCAN8, TRA2B, TERF2IP, SMARCAD1, RBM39, LRRK2, EGFR, RAF1
